# PTPRC

Organism: Homo sapiens
Source: Harmonizome dataset Pathway Commons Protein-Protein Interactions
Set type: interacting protein
Association: protein-protein associations from low-throughput or high-throughput protein-protein interaction data
Measurement: association by data aggregation

protein tyrosine phosphatase, receptor type, C. The protein encoded by this gene is a member of the protein tyrosine phosphatase (PTP) family. PTPs are known to be signaling molecules that regulate a variety of cellular processes including cell growth, differentiation, mitosis, and oncogenic transformation. This PTP contains an extracellular domain, a single transmembrane segment and two tandem intracytoplasmic catalytic domains, and thus is classified as a receptor type PTP. This PTP has been shown to be an essential regulator of T- and B-cell antigen receptor signaling. It functions through either direct interaction with components of the antigen receptor complexes, or by activating various Src family kinases required for the antigen receptor signaling. This PTP also suppresses JAK kinases, and thus functions as a regulator of cytokine receptor signaling. Alternatively spliced transcripts variants of this gene, which encode distinct isoforms, have been reported. [provided by RefSeq, Jun 2012] (NCBI Entrez Gene Database, 5788)

Genes (102):
- ANP32A (acidic nuclear phosphoprotein 32 family member A)
- CBL (Cbl proto-oncogene)
- CD1D (CD1d molecule)
- CD2 (CD2 molecule)
- CD22 (CD22 molecule)
- CD247 (CD247 molecule)
- CD28 (CD28 molecule)
- CD3D (CD3 delta subunit of T-cell receptor complex)
- CD3E (CD3 epsilon subunit of T-cell receptor complex)
- CD3G (CD3 gamma subunit of T-cell receptor complex)
- CD4 (CD4 molecule)
- CD44 (CD44 molecule (IN blood group))
- CD79A (CD79a molecule)
- CD79B (CD79b molecule)
- CD8A (CD8 subunit alpha)
- CDH2 (cadherin 2)
- CSK (C-terminal Src kinase)
- CSNK2A1 (casein kinase 2 alpha 1)
- CSNK2A2 (casein kinase 2 alpha 2)
- CTNNB1 (catenin beta 1)
- CXCR4 (C-X-C motif chemokine receptor 4)
- DPP4 (dipeptidyl peptidase 4)
- EGFR (epidermal growth factor receptor)
- EPOR (erythropoietin receptor)
- ERBB2 (erb-b2 receptor tyrosine kinase 2)
- EZR (ezrin)
- FBXO6 (F-box protein 6)
- FCGR3A (Fc gamma receptor IIIa)
- FYN (FYN proto-oncogene, Src family tyrosine kinase)
- GAB1 (GRB2 associated binding protein 1)
- GANAB (glucosidase II alpha subunit)
- GHR (growth hormone receptor)
- GRB2 (growth factor receptor bound protein 2)
- GRIN2B (glutamate ionotropic receptor NMDA type subunit 2B)
- HLA-DPA1 (major histocompatibility complex, class II, DP alpha 1)
- HLA-DPB1 (major histocompatibility complex, class II, DP beta 1)
- HLA-DQA1 (major histocompatibility complex, class II, DQ alpha 1)
- HLA-DQA2 (major histocompatibility complex, class II, DQ alpha 2)
- HLA-DQB1 (major histocompatibility complex, class II, DQ beta 1)
- HLA-DQB2 (major histocompatibility complex, class II, DQ beta 2)
- HLA-DRA (major histocompatibility complex, class II, DR alpha)
- HLA-DRB1 (major histocompatibility complex, class II, DR beta 1)
- HLA-DRB3 (major histocompatibility complex, class II, DR beta 3)
- HLA-DRB4 (major histocompatibility complex, class II, DR beta 4)
- HLA-DRB5 (major histocompatibility complex, class II, DR beta 5)
- HNRNPL (heterogeneous nuclear ribonucleoprotein L)
- IFNAR1 (interferon alpha and beta receptor subunit 1)
- INSR (insulin receptor)
- IRS1 (insulin receptor substrate 1)
- ITGAL (integrin subunit alpha L)
- JAK1 (Janus kinase 1)
- JAK2 (Janus kinase 2)
- JAK3 (Janus kinase 3)
- LCK (LCK proto-oncogene, Src family tyrosine kinase)
- LCP2 (lymphocyte cytosolic protein 2)
- LEPR (leptin receptor)
- LGALS1 (galectin 1)
- LSM1 (LSM1 homolog, mRNA degradation associated)
- LYN (LYN proto-oncogene, Src family tyrosine kinase)
- MAPK3 (mitogen-activated protein kinase 3)
- MBL2 (mannose binding lectin 2)
- MET (MET proto-oncogene, receptor tyrosine kinase)
- NSF (N-ethylmaleimide sensitive factor, vesicle fusing ATPase)
- NTRK1 (neurotrophic receptor tyrosine kinase 1)
- PAEP (progestagen associated endometrial protein)
- PCBP2 (poly(rC) binding protein 2)
- PDGFRB (platelet derived growth factor receptor beta)
- PDPK1 (3-phosphoinositide dependent protein kinase 1)
- PKP4 (plakophilin 4)
- PLK3 (polo like kinase 3)
- PPFIA1 (PPFI scaffold protein A1)
- PPFIBP2 (PPFIB scaffold protein 2)
- PRKCSH (PRKCSH beta subunit of glucosidase II)
- PTBP1 (polypyrimidine tract binding protein 1)
- PTPN6 (protein tyrosine phosphatase non-receptor type 6)
- PTPRCAP (protein tyrosine phosphatase receptor type C associated protein)
- PXN (paxillin)
- RASA1 (RAS p21 protein activator 1)
- RNF11 (ring finger protein 11)
- SEMA4D (semaphorin 4D)
- SKAP1 (src kinase associated phosphoprotein 1)
- SLAMF1 (signaling lymphocytic activation molecule family member 1)
- STAT1 (signal transducer and activator of transcription 1)
- STAT3 (signal transducer and activator of transcription 3)
- STAT4 (signal transducer and activator of transcription 4)
- STAT5A (signal transducer and activator of transcription 5A)
- STAT5B (signal transducer and activator of transcription 5B)
- STAT6 (signal transducer and activator of transcription 6)
- TEC (tec protein tyrosine kinase)
- TEK (TEK receptor tyrosine kinase)
- TIE1 (tyrosine kinase with immunoglobulin like and EGF like domains 1)
- TNK2 (tyrosine kinase non receptor 2)
- TRA (T cell receptor alpha locus)
- TRAC (T cell receptor alpha constant)
- TRB (T cell receptor beta locus)
- TRBC1 (T cell receptor beta constant 1)
- TRBV12-3 (T cell receptor beta variable 12-3)
- TYK2 (tyrosine kinase 2)
- UBC (ubiquitin C)
- UHRF2 (ubiquitin like with PHD and ring finger domains 2)
- WAS (WASP actin nucleation promoting factor)
- ZAP70 (zeta chain of T cell receptor associated protein kinase 70)

Link: http://www.ncbi.nlm.nih.gov/gene/5788
